Highly expressed in Satellite cell
Mus musculus, miEAA, Cellular miRNAome Highly expressed mature

microRNAs (12):
- mmu-miR-100-5p
- mmu-miR-26a-5p
- mmu-miR-22-3p
- mmu-miR-222-3p
- mmu-let-7f-5p
- mmu-miR-92a-3p
- mmu-let-7c-5p
- mmu-miR-10b-5p
- mmu-miR-127-3p
- mmu-miR-21a-5p
- mmu-miR-99b-5p
- mmu-miR-199a-3p
